Organism: Drosophila melanogaster
Source: Alliance of Genome Resources disease annotations
Evidence codes: IEA electronic annotation

Associated genes (1):
- RpS23 (Ribosomal protein S23): implicated, CEC (RpS23<R67K>) PMID:33495632 | implicated via orthology, IEA based on RPS23 (Hsa)

Disease: brachycephaly, trichomegaly, and developmental delay
A syndrome characterized by brachycephaly, trichomegaly, and developmental delay, without anemia, that has material basis in heterozygous mutation in the RPS23 gene on chromosome 5q14.
Identifier: DOID:0070415
Synonyms: BTDD; Macinnes syndrome; MCINS
Parent terms: is a autosomal dominant disease; is a intellectual disability; is a syndrome; is a craniosynostosis; is a hair disease; is a Facies; is a Developmental Disabilities
